ATP binding
Sus scrofa, Gene Ontology annotations

Binding to ATP, adenosine 5'-triphosphate, a universally important coenzyme and enzyme regulator.

Identifier: GO:0005524
Synonyms: Mg-ATP binding; MgATP binding
Parent terms: is a adenyl ribonucleotide binding; is a purine ribonucleoside triphosphate binding; is a anion binding
Aspect: molecular function
Evidence codes: IBA biological aspect of ancestor; IDA direct assay; IEA electronic annotation; ISS sequence or structural similarity

Genes annotated directly (11):
- ATP1A1 (ATPase Na+/K+ transporting subunit alpha 1): enables, IDA (occurs in kidney outer medulla cell; occurs in renal medulla) PMID:18075585; IEA
- RYR1 (ryanodine receptor 1): enables, ISS
- PRKAG1 (protein kinase AMP-activated non-catalytic subunit gamma 1): enables, ISS
- P2RY1 (purinergic receptor P2Y1): enables, IBA; IEA
- PGK2 (phosphoglycerate kinase 2): enables, ISS; IBA
- HSP90AA1 (heat shock protein 90 alpha family class A member 1): enables, IEA; ISS; IBA
- MSH6 (mutS homolog 6): contributes to, IEA | enables, IEA
- ABCG5 (ATP binding cassette subfamily G member 5): contributes to, IEA | enables, IEA
- PGK1 (phosphoglycerate kinase 1): enables, IBA; ISS
- MSH2 (mutS homolog 2): contributes to, IEA | enables, IEA
- SGSM2 (small G protein signaling modulator 2): enables, IBA; IEA

Genes annotated directly: enables, IEA (1191):
STK26, ATP9B, DNAH6, KIF13B, HSPA5, IRAK1, ABCG2A, NLRP8, CPS1, DDX59, KIF18A, RPS6KA1, HSPD1, PKDCC, DDX18, PIP4K2C, ADCY6, TARS3, NLRC5, HIPK2, HSPA8, SNRNP200, SUPV3L1, PEX1, ROS1,
BMPR2, PRKCA, CAMKK2, RAD54L, ATP2B2, PIK3R4, EPHA10, EPHB2, LOC100738425, HIPK3, KIF15, SBK1, BMPR1B, NLRP7, UBA3, TDG, EPHB3, DNAH17, UBE2E1, ABCB8, RAF1, RAD51B, BCS1L, ACVR1, DNAH7,
KIF9, LOC102161156, GRK2, LARS1, TNIK, RIPK3, UBE2D3, HELQ, LOC110261142, TK1, VCP, A0A287B5K4, KIF5B, MMAB, MTREX, PTK2B, NEK4, CHUK, MYO3B, MYO1C, AARS2, EIF4A3, A0A287ARH9, SPO11, SGK3,
MCM7, MYO15B, DDX49, MARK2, RAD51C, CDKL4, LRGUK, LONP1, DDX39B, DNAH5, PRKCD, CILK1, CDK14, ABCC3, TEK, PANK1, A0A287AMU3, EEF2K, PRKD3, STK24, MKNK2, KIF17, TWF2, ACACA, POLQ,
RPS6KB2, CSNK1G3, CERKL, WNK2, GUCY2C, FLAD1, BRAF, PC, JAK2, A0A287BQC1, DNAH9, A0A286ZNZ8, UBE2C, SARS1, KIF12, NPR1, TWNK, NIM1K, MAP3K20, PAPSS1, EARS2, MTHFS, CLP1, ATAD2, LOC106505329,
MAT1A, PXK, BTK, KIF5A, ABCG4, KIF2B, AAK1, DALRD3, TLK2, TOP2A, BRSK2, LOC100518860, LRRK2, PDXK, MYH13, ATP13A4, MAP3K12, ACACB, PBK, MAP3K21, FARS2, ATAD5, DDX43, ATAD3A, CDK3,
P2RX2, TRPM6, ADCY5, LMTK1, SMC1A, ADCY4, CDK13, DDX4, MAPK8, ITM2B, SPG7, MYO1H, A0A287ANG8, MAP3K6, MAP3K1, LATS2, MYH2, SRPK3, CIT, ZRANB3, ABL1, BLM, ABCC13, STRADB, CDK20,
ATP8B3, LOC100524144, RARS2, WRNIP1, STK36, A0A5G2QSC8, CAMK2A, CDC123, MYO7A, ATP11A, MAPK9, KIT, SMARCAD1, DDR1, A0A287AFW9, UBE2D1, STK17A, UPF1, DDX51, DLG4, PLK3, STK32C, RIPK2, DYNC1H1, INO80,
MARK4, LOC100621492, ABCC1, F1RTW9, RIGI, NRBP1, DHX35, TK2, ATP8A1, MYH15, CCT8L2, ABCA4, TEP1, YARS2, HELLS, SBK2, ATRX, DNAJA1, LATS1, ATP2B3, ABCG8, SGK2, KIF20A, A0A8W4FLF1, MAP4K1,
DDX19B, EIF4G1, MYLK4, CARS1, CAMK1D, DYRK3, AK1, MARK1, MYH11, RPS6KL1, GRK7, BLTP2, RIOK1, CSNK1D, EIF2AK3, CCT3, VRK1, MSH3, MAP3K11, CDK2, ROR1, CHD8, CDK10, NEK6, PSKH1,
MYO16, CSNK2A1, ABCB11, MAPK1, SLC22A5, TYRO3, HIPK4, DDX27, PFKFB4, PRKG2, CKMT2, SRCAP, CHD1, DDX42, PAK3, CAPRIN1, RPS6KA3, ATP9A, CHD6, RHOBTB3, ACVR2A, ACSS1, DHX57, XRCC2, NLRP9,
ABCB5, A0A287ARG2, LARS2, UCK1, IGF1R, PRKCH, NLRP4, A0A8W4FKI6, TARS1, A0A8W4FBF8, CAMK2B, HSPE1, NUAK2, AACS, HSPA1B, TNNI3K, WNK1, RNASEL, HSPA14, MYLK, NADSYN1, IRAK4, NTRK1, PDK2, KIF3B,
TAP2, PFKFB2, MYH4, WEE2, RIPK1, DHX30, DHX15, ABCA5, CENPE, PRKD1, ROCK1, DHX37, HK2, NRBP2, EP400, CAMK1, NVL, MCM4, FCSK, NADK2, NUBPL, INSR, PHKG2, MAP3K9, CAD,
SIK3, SMC2, PKN2, PANK2, A0A4X1W2Y5, ANKFY1, TP53RK, NME7, HARS1, CDK5, HCK, DAPK3, ABCC10, MYO1B, MAPK12, CASK, FANCM, PKN1, GRK6, HSPA6, MKNK1, TRIB3, TARS2, DDX25, EPHA3,
TAOK3, KIF23, DDX11, WARS1, LOC100625134, PIP5K1B, TRPM4, SYK, TESK1, CDK6, ATP2B1, AKT3, SCYL1, TTLL9, CSNK1E, PPP5C, NEK3, YTHDC2, P2RX4, LMTK3, MAPKAPK2, CCT6A, ERCC2, TOR2A, NUBP2,
ABCA9, ALPK2, LOC100153359, AURKC, ROCK2, TTF2, PRKCZ, MST1R, CAMK4, ATP13A2, DCLK3, IPPK, ATP11C, MAPK6, MORC2, AFG3L2, NUBP1, DHX33, DDX1, MAK, PIM3, ADCY3, ERCC3, PRKG1, ASS1,
DNAJA4, ERCC6L2, CCT2, MAPK14, DDX60, HYOU1, PYGL, GAK, P34934, NEK7, DNAJA2, ATP10D, DDX20, NSF, ROR2, CDK7, NEK1, TJP3, RECQL, KATNAL1, TOR1A, ERBB3, SCYL2, PNCK, PDGFRB,
PIP5KL1, FRK, TOR1B, PDK3, MLH1, DICER1, PLK2, MARS2, PSMC3, PSMC4, ILK, NUAK1, NAV2, PDIK1L, ACVRL1, CHD2, WARS2, MAP3K15, CCT6B, UBE2A, PRKCE, ORC1, GRK4, EIF4A1, TRIP13,
ABCC11, OAS2, PDK4, P2RX7, MYO1A, ULK3, STK33, PSMC5, RUNX3, MUSK, UBE2B, KSR1, MYLK3, CAMK2G, BUB1B, AK2, ATP2B4, MAGI1, DLG2, KIF21A, ABCC5, DHX16, A0A287AZQ6, ATP12A, PEX6,
PMS2, SKIC2, PAK4, PFKFB3, A0A287B798, DGUOK, PIP4K2A, CKMT1A, TSSK1, PRODH2, RUVBL1, LIMK2, SARS2, MYO5A, UCKL1, BRSK1, CCT5, YARS1, PI4K2A, ATP4A, MAP2K6, EIF2AK1, AFG2A, DAPK1, MCM6,
IKBKB, HUNK, SYN2, A0A8W4FHF6, BMPR1A, HIPK1, MYH9, STK31, ATP7B, LOC110255845, AMHR2, A0A287AYW1, FES, ABCG1, DDX46, VRK3, QARS1, FARSB, CDC34, KIF20B, EPHA7, MAP3K7, PTK7, AKT1, ITK,
TNK1, ACOT12, MYO9A, STK32B, ACVR1B, FIGN, MYO5C, A0A900QS94, CHD4, TDRD9, MAP2K2, DDX54, DGKG, ATP2A1, SUCLG2, CSNK1G2, DNAH8, CSK, SCYL3, MYO1D, RFC2, ATAD1, STK38L, EIF2B2, EGFR,
CHD9, CLK3, CARNS1, PALS2, DDX31, ATP5F1B, ABCB10, GSK3B, F1SV16, FIGNL2, RNGTT, ABCB6, MVK, MYO19, CKM, A0ABB5UPU3, ATP13A3, PFKM, SMC1B, NEK10, MET, SMARCA5, NLRP13, UBE2K, ABCC6,
RIOK3, BBS12, TGFBR1, TOR3A, SUCLA2, TYK2, SYN3, MSH4, UBE2S, KATNAL2, AURKB, HK1, CAMK2D, LMTK2, DDX39A, FPGS, N4BP2, MLKL, MKKS, GART, HSPA4L, SHPRH, TEX14, ABCA14, FIGNL1,
MCCC1, DDX17, MAPK15, FGFR1, DNAH3, DYRK1B, CDK18, TKFC, NLRP11, APAF1, UBE2G2, PARS2, MAPKAPK5, XRCC3, ALPK3, ABCC8, SPHK2, ERN1, PAK5, ATP7A, KIF1A, HLTF, KIF2A, NAT10, LIMK1,
MYO1E, MASTL, RUVBL2, BTAF1, LIG1, AFG1L, SMARCA1, LOC100152536, DNAH2, RIMKLB, RYK, ATP1A3, RPS6KA6, CDKL3, GUCY2D, EPHB6, PIM1, TRIB1, HSPA4, MAPK11, ADCY2, FGFR4, IGHMBP2, DDX21, CNNM2,
PMS1, KIF6, KIF21B, PANK3, KIF14, TIE1, CLK1, STKLD1, ATP8B2, MYH14, DHX58, PRKCI, NARS1, A0A5G2RBJ3, MAGI3, KIF22, EPHA1, LRRK1, A0A287BJA2, LIG3, NLRX1, LOC100523747, MYH7B, PSMC2, ABCA7,
DHX34, GMPS, DDX6, DDX55, DDR2, PAPSS2, A0A8W4FGJ9, DNAJA3, ABCC12, UBE2I, MYLK2, VRK2, ATP1A4, AK3, IARS1, MCM5, ERCC6L, MPP3, BRIP1, MPP7, MTHFD1L, ULK1, NEK5, YES1, UHMK1,
FBH1, MAPK3, TGFBR2, AURKA, NARS2, DTYMK, F1SBY7, ALDH18A1, FLT4, EPHA2, ATP6V1B1, EIF4A2, WEE1, ACTC1, MERTK, CLNS1A, UBE2D2, LOC110258060, ABCA1, PIP4K2B, ADCY7, RAD54B, MYH8, DNAH10, MLH3,
ATP1A2, MSH5, CARS2, MINK1, CDK11, FYN, KIFC1, RPS6KA4, DMC1, DDX47, AK7, CFTR, CSNK1A1, PRP4K, NEK11, NLRP12, PAK6, ABCB9, GRK1, STK4, MAST4, KIF26B, AK5, CSNK2A2, CHTF18,
MAP4K4, ATP8B4, IKBKE, MPP4, AFG2B, TRPM7, DYRK4, STK17B, CDK15, TSSK6, ABCC9, HARS2, CDK8, DHX29, KSR2, HASPIN, UBE2D4, RBKS, CHEK2, SIK1, GSK3A, MAP3K10, SIK2, WNK4, DSTYK,
PRKCQ, SMC3, MTHFD1, PCCA, MELK, GARS1, SPAST, SGK1, MAP3K8, PRKAA1, STK25, ACLY, ABCA8, FGFR2, MAPKAPK3, STK11, FARSA, FLT3, RIMKLA, KIF27, MAST2, HSPA13, NAV3, ARAF, FGR,
KATNA1, STK35, SMARCAL1, ATP8B1, PIK3C3, MCM8, ITPR3, RUNX1, PSMC1, KIF7, SNRK, DDX50, DHX8, CSF1R, NLRC3, CHD3, TSSK3, MAPK7, MAP4K5, ENPP1, DYNC2H1, KIFC2, LOC100156421, CIITA, TAOK2,
GSS, SPHK1, KIF26A, MAP3K19, UCK2, CKB, PMVK, BMX, JAK3, MOS, KIF16B, HELZ, PAN3, VPS4B, HFM1, PSMC6, MAGI2, ACVR2B, ABCA13, IRAK3, CHD1L, PTK2, CCT8, RPS6KB1, HK3,
TEC, SLK, LOC102165761, GRK3, RUNX2, DPH6, DNAH1, MAP4K3, MAP3K5, SEPHS2, TTBK2, MPP2, MAP3K4, CDK19, DNA2, FLT1, PINK1, TRIB2, CAMK1G, PEAK1, STK39, ATP6V1B2, ATP10A, FICD, TBCK,
UBE2L6, MAP3K13, NEK8, PANK4, ABCA2, ATAD2B, TOP2B, TOR4A, MYH3, DARS2, DHX9, LOC106504268, MYO1G, AK4, PKN3, ULK4, SEPHS1, NLK, TNK2, DDX52, CHD7, SYN1, MDN1, CDK16, BCKDK,
LOC100513119, SMCHD1, DLG5, VARS1, HSPA1L, ATP2C1, KIF19, CAMKK1, MATK, MARK3, CDK12, MYO5B, RFC5, P2RX6, EIF2AK4, MAP3K3, RPS6KA2, SRPK1, CHORDC1, A0A8W4FN03, STK32A, THG1L, NLRP6, KIF2C, WRN,
RFC4, DARS1, PRKCB, ACTR2, LOC100154647, NLRP12L, ATP11B, CDKL5, PRKAA2, PRKCG, RPS6KA5, UBE2H, TAP1, PTK6, CDC7, RECQL4, DDX41, ATP2C2, DDX24, IARS2, LOC100736765, KIF3A, DHX36, MTPAP, MAP2K1,
ERBB2, ASCC3, BUB1, VPS4A, STK16, MAPK13, TJP1, EPRS1, ABCB1, PASK, PDGFRA, TSSK4, KIF1C, LCK, DDX23, ABCC2, DYRK2, STK40, PI4K2B, ATP6V1A, CHD5, LONP2, MAP2K4, NPR2, MAP3K2,
A0A8W4FFV6, MAP2K7, PIF1, PLK4, P2RX5, EPHA5, PIP5K1C, VARS2, CCT4, ABCA16, CDK1, HSPA9, STRADA, A0A287AE00, EPHB1, EPHA4, MCM3, STK38, TJP2, CAMKV, ERBB4, MVD, EPHA8, STYK1, NLRP3,
JAK1, MAPK10, MCM2, LOC102167784, UBA2, NTRK2, DRC11, DNAH12, CCT7, PFKFB1, FGFR3, TRIO, CLK2, ITPK1, KIF3C, SRMS, MAST3, PRKD2, RPS6KC1, RET, PRPS1, DDX56, CDC42BPG, KDR, ABCA3,
STK3, MOK, UBE2E3, CDKL2, AXL, DDX53, ABCB7, RFFL, KIFC3, ADK, PHKG1, DCAKD, DHX38, KIF4A, DNAH11, MYH7, RECQL5, RARS1, HSPA1A, DDX28, AARS1, TCP1, KIF5C, ATP10B, RAD54L2,
ULK2, ATP2A3, CDK17, ABL2, PALS1, PPIP5K2, ERN2, PFKP, MYO18A, TXK, DRC11L, A0A8W4FB86, NEK2, TAOK1, SRC, PLK5, DDX3X, CDKL1, STK10, HSPH1, ATP13A5, NTRK3, MYO6, HKDC1, TPK1,
SMARCA4, KIF13A, RAD51, AKT2, ABCA12, IFIH1, LOC110259833, ADCY1, MYO10, CDK9, AK8, DNAH14, GALK1, PDK1, SLC22A4, DCLK1, SRPK2, DLG3, EPHB4, KIF11, BBS10, TRIT1, DHX40, DYRK1A, TSSK2,
CDK4, PDPK1, CMPK1, ATP13A1, TESK2, KIF24, DCLK2, UBE2R2, RIPK4, ACVR1C, TLK1, UBE2F, ATP2A2, GCLC, TTK, P2RX1, AARSD1, ALPK1, MCM9, PKMYT1, DLG1, EPHA6, MAP2K5, ABCA6, CHEK1,
UBE2M, CLPB, GET3, A0A287A1E6, NLRP5, MAST1, MAP3K14, DMPK, TTBK1, COASY, DDX5, IRAK2, GRK5, KIF18B, LOC100517850, PIKFYVE, TBK1, OBSCN, FER, CLK4, MARS1, MYH1, MAT2A, GALK2, MYO1F,
VWA8, CSNK1G1, KIF1B, NOD2, MYO7B, UBE2L3, PAPOLA, UBE2T, EIF2AK2, RFC1, SMC4, CCT6, UBE2E2, MYO18B, LYN, NEK9, MAPK4, BLK, ABCF2, PFKL, PLK1, DAPK2, MAP2K3, PAK2, PRKACA,
WNK3, CDC42BPB, ADCY8, A0A8W4FFN5, PIM2, I3LV60, BMP2K, CDC42BPA, INSRR, F1SSA6, UBE4B, OLA1, P2RX3, KARS1, MAP4K2, PIP5K1A

Genes annotated directly: enables, IEA; IBA (16):
ABCE1, MYO9B, HSP90AB1, ABCF3, ABCD4, TRAP1, ABCD3, LIG4, RRM1, CLPX, AK6, RTEL1, ABCD1, ATP5F1A, HSP90B1, ABCD2

Genes annotated directly: enables, IEA; ISS (4):
- ABCF1 (ATP binding cassette subfamily F member 1)
- OXSR1 (oxidative stress responsive kinase 1)
- GUK1 (guanylate kinase 1)
- PRKACB (protein kinase cAMP-activated catalytic subunit beta)

Complexes and other annotated entities (2):
- Hydrogen:potassium-exchanging ATPase complex: enables, IDA PMID:23091039
- Sodium:potassium-exchanging ATPase complex, FXYD2 variant: enables, IDA PMID:18075585
